PMC7299312-pgen.1008601.s017.xlsx-Endo I DM DE association-Unnamed 10 DMPK
Homo sapiens, Enrichr library Rummagene kinases

Study: PMC7299312
Set type: gene sets mined from supplementary tables of open-access papers
Resource: https://rummagene.com/

Genes (30):
ATM MED13L LGR4 PCDHA4 DLGAP1 SYNE2 TNXA ASPH ITGA6 PROSER1 FIP1L1 LRBA PPIP5K2 ANK2 FREM2 COL1A2 NELL2 OSBPL6 TNXB SRBD1 KCNQ1 DNAH8 ZC3H13 NLK AGPAT3
COBL RBM26 ICA1L IQGAP3 LTBP2
